Kinase: PDPK1 (3-phosphoinositide dependent protein kinase 1)
Species: Homo sapiens
Database: KEA3, prePPI library
Content: binding partners predicted by PrePPI

Interacting proteins (1216):
CBL, NEBL, KATNBL1, ESYT2, UTRN, NEK7, GRIN3B, SRSF1, VDR, ACTN3, STYK1, STAT1, ULK4, CDK5, BMX, CDC42BPG, PAK4, DNMT1, CCNA1, NFKBIL1, NDFIP2, ARHGEF1, NUP50, PRKCA, PSEN1,
PPP2R2B, GTF2A1, POLDIP2, RND1, MTPN, MAX, CDKL1, CHEK2, STK35, MAPKBP1, PRKD2, BMPR2, TERF1, CASP3, MSN, SYNRG, CLTC, GIN1, GNA14, ZAP70, STK39, USP7, CORO1C, BCOR, RAB11A,
SRMS, EIF2AK1, IRAK3, PPP1R2, PLK1, CCNC, STAT5B, IRAK4, SFN, SLK, GRIN1, ACVR2A, DNAJA3, CAND1, PRKAR2B, LATS2, SMG5, CD9, SMAD3, LAMB3, ATF1, MOK, PSMD4, PRKD3, CDK20,
NPHP1, TSSK6, DIAPH1, CLK2, SLF1, GNAI1, KSR1, PRP4K, STRADB, NR1H2, APBB3, THRA, DUSP3, NUDC, PPARG, TOR1B, CDK15, CAMK2A, PIM3, FLNA, DUSP7, WDTC1, WDR48, SERPINA4, WDR5,
PTK2B, PKD1, IKBKB, FERMT2, PIK3R3, DYRK1B, PFKFB1, FGD2, NUMB, EPHA6, RAB7A, PLK5, CDK1, CUL1, ZFYVE16, TGFBR1, EPHA5, CDK9, ARHGAP26, VCP, UHMK1, INSR, LAMB1, AGAP5, EPHA7,
AP3S1, PTPRF, FOXO4, PIK3R4, RPS6KC1, SERP1, PPARGC1A, EIF2B5, MAP2K6, PICALM, NTRK3, CCNF, RSF1, TP73, CFTR, OPHN1, TEC, RABGAP1, TUB, RIN1, BARD1, CDC42, SBF1, MAPK8IP1, GNAL,
NFE2L2, ANKS1A, PRKCE, BCL2L1, PRKAG2, MAP3K11, DAPK1, ANKS4B, PKM, SRCIN1, TEX14, PKIB, ADAM10, SH3BP5, FGFR3, HIPK1, SGK2, ILK, KPNA6, ARHGEF18, PNCK, PPFIBP2, CCNT2, CAMKK2, UBE2A,
ARHGEF11, TPM1, EPHB3, PTPN22, ZC3HC1, DAPK2, NEK5, PPP2R1A, RICTOR, PI4KB, PLEK, HIPK3, FERMT1, LMTK1, CDK10, COQ8A, RHOQ, BLMH, SBK2, CIT, SBK1, AXL, MKNK1, ERBB2, MAP2K3,
STK11, ANK1, DCAF7, POMK, SGK1, EPHA3, TNNI3, NCK2, ERN1, COL17A1, TNF, TRAF6, CCND1, SLC25A36, CAMK2B, MAP3K3, SPRED3, DUSP9, CCNL2, MAP3K14, AGAP7P, LIMK2, RAD23B, TSC22D4, VRK3,
STK33, STK17A, RPS6KB2, GULP1, SUMO2, CAMKV, EPHA8, PXN, NPM1, AKTIP, TNK2, CAV1, HIPK4, BIRC2, SBK3, PEA15, CAP1, RET, NCK1, RAB1A, OXSR1, PARP1, WDCP, NUAK1, NDUFA9,
RAPH1, HCLS1, ZDHHC17, GPS1, PPFIA1, DOCK1, PTPRG, WASF2, MAP3K7, NR0B1, PRKACG, GRK7, TTK, BCR, TCAP, CYLD, STK32B, CASK, ANKRD28, NEK2, WWP2, DDX3X, CSNK1G2, WAS, CCNG1,
COL5A1, HIPK2, FZR1, DYRK1A, PINK1, PHIP, CLINT1, TANC1, ERBB3, FEM1A, DLC1, GNAQ, WNT4, PRAG1, EPHB4, ZMYND8, CRKL, PTPRK, MAPKAPK5, ITCH, ERN2, STXBP4, TRPV4, DAG1, UACA,
FGFR4, TSSK1B, HDAC7, ACVR1B, AR, MAP3K8, PIK3CA, TRIO, ATP5F1B, TLK1, JAK2, FAF1, CUL3, PLK2, COG7, FOXO1, INS, PTPN1, IFT27, DUSP6, EIF4EBP2, FAM199X, PLEKHA7, MAPK15, WNK4,
ABI3, SCAP, NKX2-1, ASB8, BRSK1, BUB3, PPP1R16A, FEM1C, BDKRB2, RPS6KL1, ITGA5, BTRC, MAP2K5, PLK3, SMARCC1, NFKBIB, MPZ, CAMKK1, DYNC1LI2, PDE3B, SF3A1, PARD3, MAP3K21, TCF7L2, CCNB1,
MYLK2, AKT1, GNAZ, HSP90AA1, FKBP1A, HDAC9, HCK, PTPRJ, GNB3, CAB39, NAA16, GRB14, TXN, CDK13, NFKBIA, GJA5, CSNK1D, MAPKAPK2, PTPA, WNT5A, CDK7, UBE2B, ESR1, CCND3, GIT1,
AQP2, EPB41L1, PRKCI, TNKS, SUMO1, TAB1, ZGPAT, CELSR1, MAPK9, PEBP1, CBLC, HSP90B1, GRK4, MAPK8IP3, TAF1, PRKCH, DMPK, TRIP6, CRK, PPP1R12C, TERF2, MARK3, IGFBP1, NIPBL, SOCS1,
MAP3K9, RB1, MTOR, TRIB3, NEK8, SIK1, NEK10, LYN, PNO1, PLEKHA1, PSMD1, CDKL2, GNB2, SPTBN4, CAMK1, BTK, CDKN1A, PSMD3, ZNF106, CDAN1, CAMK2G, ACVR1, HSPA8, GTF2A2, SST,
EPHA4, INPPL1, RPS6KA2, RPL27A, MKNK2, NPLOC4, PA2G4, ANKRD37, BMPR1A, PRKCQ, DCLK3, LIG4, HEXIM1, BRD4, REV1, ANKRD13C, ITGB3, PIM1, MERTK, TAB2, PTPRA, HDAC6, PRKAR1B, SRP9, HDAC4,
SMAD4, RIN2, STK26, GSK3A, AKT3, EXOC8, STRN, JUP, RAC3, PPP2CA, ALK, STK36, TOMM70, GNAS, ERBB4, PRKDC, FBXW11, WNK1, CSNK1A1L, PKIG, NOTCH2, APP, PKN3, GTF2H1, VAV3,
CARD11, MOS, TSSK2, CDK17, SNRK, TTBK1, STK40, ACVRL1, ADRA2C, YWHAB, ROCK1, PPT1, IGF1R, EPB41, AXIN1, RAB33B, MYOF, CDK5R1, YWHAZ, FLT1, HECTD1, SRC, ACTR3, DGKZ, PKN1,
PAK5, SMARCB1, RIOK3, DDR2, DGCR8, GAPVD1, SIK2, ANKRD52, NRK, GNA11, ACAP2, HERPUD1, HNF4A, PDPK1, AURKA, EPHB1, TP53, DDX42, GNAT2, RAD50, DNAJA1, ROR1, TNIK, CCNY, DYRK2,
MAPK13, FGD4, PLSCR1, TLN2, PDCD6IP, PTPN12, GRK6, RBBP4, PRKAG1, NEDD4L, EIF2AK3, VAMP2, PPFIA2, LAMC1, MMS19, MAP3K5, MAP3K13, EPN2, KIT, CCNYL1, MAPK4, AKAP1, ANKFY1, ABI1, RAB14,
DYNC1I2, ASAP1, CSNK2A1, TONSL, BMP7, EVL, KANK1, PPP1R12A, PACSIN2, MAPK11, MAP4K5, PIF1, CSNK2B, LMTK2, CHUK, DAPK3, PSKH1, PSMA3, CNPPD1, FGR, ERRFI1, MYH2, SPTBN1, YWHAH, APOA1,
MBIP, SNX17, DUSP16, ANKHD1, G3BP1, SYK, SRF, CD151, ITGB4, HERPUD2, AGAP1, CDKL3, AJUBA, ARAF, LMNA, P2RX7, CSNK1G3, DUSP22, ASH2L, FES, AMOT, TRIP10, BAIAP2, RNASEL, CAB39L,
ITSN1, CST3, CAMK1G, DNM1, GNAT1, MINK1, SGK3, PKIA, ADAM17, DSTYK, HTT, MIB2, GADD45A, STRAP, SUPT5H, CDC37, ULK3, GAK, DICER1, DUSP19, TSC2, CDC20, STK32A, TIE1, MAST1,
AURKB, PAN2, FLT4, GAB2, NEK4, DNAJA4, RIPK3, STK38L, ABL1, PAK3, WNK3, RAB12, PRKACB, RHOF, CUL5, TSC1, NFKBID, ANG, AURKC, EGFR, SAMM50, HDAC2, LIMK1, EP300, SOD1,
SLC12A2, LTK, TTBK2, TRAF7, RPS6KA3, MAP2, MAPK1, OXT, PRKG2, PEAK1, KPNA1, VAV2, MAPK7, BCL2, MAP3K12, PIK3R1, BRAF, NEK11, CCNP, GNAI3, FGFR1, PTPRE, MAP3K10, GRK3, DNM2,
CDK6, FRK, RARA, GAB1, NRBP1, SH3BP4, GRK2, EPHB6, SMAD7, RHOA, PRKAR1A, JAK1, UBE2L3, WASL, HNRNPA2B1, RIOK1, LRRK1, CLPB, NFKB1, PRKAR2A, ZEB2, STRADA, CDKN2C, HDAC5, ARHGAP17,
PRKCB, PKDCC, PRKAA2, RAC1, PILRB, TAOK1, A4GALT, GRK5, EPS15, G3BP2, AVPR1B, TNK1, ADCY9, PARD6B, RASEF, PDGFRB, HACE1, TGFB2, AMHR2, PLSCR4, TSSK4, FGFR2, UBE3A, RBPMS, INSRR,
ABTB2, BUB1B, CCND2, RBL2, WDR1, DVL1, PARD6A, PSKH2, TLR3, STK24, UCHL1, CILK1, ESPN, RABEP2, IRS1, MAP3K19, PICK1, RPS6KA4, RSL1D1, STK3, RBBP5, MYC, TBCK, DCLK1, GLI3,
ITGB1, DGKI, CBLL1, GNB1, NOX1, CDKN1B, MAST3, RPS6KB1, FNBP1, DLG1, CCNA2, ACVR1C, HRH2, SCYL1, PLD2, CTNNA1, ULK2, ANXA7, BCAR1, ARFIP1, BAG5, MARK1, MIB1, GALNT1, MATK,
ITGA2, MAST4, SH3KBP1, TRIM72, NTRK2, NUMBL, CALR, PRKCZ, KATNB1, KDM4B, PIM2, LYST, COPB1, SEC24B, THBS1, NUAK2, STK17B, CDH4, TSC22D3, SPRY2, CCNT1, SH2B2, KDR, NPTN, HRAS,
PTPN11, SORBS3, GRK1, CDK4, KALRN, GRIN2B, SPRED2, IRAK2, PAK2, TRAF2, ARAP1, ARF6, TBL2, LDLR, YWHAE, ROS1, TBK1, ANKRD54, FYN, PRKY, GOPC, MAP3K4, PDIK1L, MARK2, RAB5A,
LAMA5, EIF2AK2, SEC13, TAOK3, SHC1, ROCK2, CREBBP, PRKRIP1, VAPB, SRPK1, GUCY2F, WNK2, CPA4, ATM, PSMD10, CTNNB1, SPRY4, DGKH, TANC2, ITK, STAT5A, GRB10, TEK, RELA, MAPK3,
GALNT2, BSG, RASA1, SLC17A5, PRKCD, CSF1R, IBTK, MAP2K2, STK31, SEC24C, SPRED1, KAT2B, TRIB2, CCNE1, CLK1, DNAJA2, PTK2, TIAM1, DYNC2LI1, ACVR2B, UBR2, MAP2K7, PRKG1, FRS2, EPB41L5,
MAP3K15, RAB3A, PAK6, RIN3, DDIT4, COBL, YWHAG, CSK, STAT3, ADIPOR1, HSPA4, THY1, SMARCA4, KMT2A, BCORL1, PDGFRA, SRPK3, PRKAB2, XPO7, ROR2, EPO, STX4, ACTN1, MAPK12, PTPRB,
PRXL2B, CDKL4, RANBP2, NBR1, ASPG, SEC24A, HDAC1, TLN1, HSPA1L, RBL1, GTF2B, FN1, STK4, MAP2K1, CSNK1G1, RYK, STK25, NRBP2, MAP4K4, CDC42BPA, COPA, AAK1, INF2, TESK2, MAP3K20,
PAFAH1B1, XPO1, NEK3, UBE2N, PCMT1, SND1, MAST2, NOTCH1, GUCY2C, SMAD2, STUB1, SNX6, TESK1, RIPK1, CXADR, SLC6A18, MYO3A, KIDINS220, GPS2, TLK2, MAPK14, VCL, CSNK2A2, CDK18, USP39,
ANKK1, CDK5R2, PRSS23, AGO2, ZFYVE28, NFKBIE, GNA13, ADRB2, CLN8, TYK2, CCDC80, CDK11A, TFAP4, CD2AP, CDKN2A, SOCS7, LAMC2, SIK3, TJP1, CDK19, S100A9, NEK1, PLSCR3, SDC4, LATS1,
CDK12, MASTL, MYLK, GUCY2D, NEDD9, RAB6A, PLEKHA2, EPHA10, APC, EPHA2, SYNJ1, CDK11B, MMP14, SCYL2, GNAI2, PLEKHB1, SETD2, UBN1, NEK9, MAPKAPK3, LUC7L2, ANK3, ACTC1, MAPRE1, SYT7,
KCNMA1, ADIPOR2, PRKAA1, ANKRA2, PLK4, NLK, CDC27, PXK, RB1CC1, CTR9, CDC42BPB, NR2F2, CERT1, MLKL, MADD, FER, PLEK2, NCS1, PTPN2, VCPIP1, BCL9L, EIF4A3, CHEK1, AVP, DYRK4,
PRKX, UBE2D1, GRB2, PRKCG, CCNE2, IKBKG, TRPM7, ZNF133, PDPK2P, FEM1B, PSMD2, ADRA2B, STK16, ATP2C1, SPTAN1, MAP3K1, CSNK1A1, ITGA6, ANKMY2, CDK14, MEN1, RXRA, EPS8, PTK6, UNC13D,
CSTB, ARHGAP6, TRIOBP, BRCA1, PRKACA, RAB18, ACTN4, PLEKHA8, NCOR1, SIRT1, PAK1, CDKL5, RPS6KA6, CNTD1, ARRB1, PKMYT1, VAV1, EZR, SOCS3, ADRA2A, IRAK1, PTPRO, CUL4A, SPEG, RAB1B,
ASB7, MAP3K6, ATXN1, PRKD1, MAP4K3, ACTN2, PRKAB1, CKS1B, DCLK2, MAPK8, ANKRD44, DHX9, WWP1, RGS3, PKN2, PTPRC, TSSK3, GALNT3, MYLK3, CDK3, CAV3, RAB40C, COPB2, TAOK2, GNAO1,
SNX27, SOCS2, MAK, MAP4K1, AP1B1, JAK3, MAPK6, SLC2A1, PNN, AQP1, RAB5B, GIT2, BRSK2, RND3, ITSN2, ARHGEF2, EPHA1, DDR1, STK32C, AGRN, EIF4EBP1, CLK4, CAMK1D, MYCBP2, AP2A1,
MARK4, NF2, USH1G, NIM1K, SNX1, CSNK1E, CDK16, RPS6KA1, PIK3CB, IRS2, PHKG2, PHAX, RALGDS, SORBS1, PTEN, LAMA3, BLK, CCNG2, HUNK, TGFBR2, ITGB1BP1, ANKRD17, SOS2, NPR1, YWHAQ,
XRCC6, TRIB1, TNKS2, EPHB2, NTRK1, PLD1, RPS6KA5, ICOSLG, PHKG1, ARRB2, RIOK2, PLEKHB2, CCDC88A, LDLRAP1, NEK6, APPL1, IKBKE, RBBP7, BCL3, TACR3, ULK1, CYTH2, APOBEC1, PLEC, FRMPD4,
RHOU, TGFB1, ABL2, PSMD11, CAMK2D, RALA, LRRK2, CSNK2A3, USF1, DGKD, ZFYVE9, GNB4, SNCA, BMPR1B, DUSP8, MLLT1, RPN1, RAF1, SRPK2, YES1, MAP4K2, GSK3B, CCNK, AGGF1, DYNC1H1,
MAP3K2, DYRK3, CAD, CLK3, CDK2, AKT2, CDK8, STKLD1, NHERF2, WDR20, STK38, PIK3CG, CAMK4, EIF2AK4, PLSCR2, MELK
